PC(14:1(9Z)/22:1(13Z))
Homo sapiens, Harmonizome dataset HMDB Metabolites of Enzymes

Link: http://www.hmdb.ca/metabolites/HMDB07920
Set type: metabolite
Association: protein-metabolite associations by manual literature curation
Measurement: association by literature curation

Genes (77):
ABCB4 APOA5 ARFGAP1 ATP10A ATP10B ATP10D ATP11A ATP11B ATP11C ATP8A1 ATP8A2 ATP8B1 ATP8B2 ATP8B3 ATP8B4 ATP9A BDH1 CEPT1 CHKA CHPT1 CLC LCAT LPCAT1 LPCAT2 LPCAT3
LRAT LYPLA1 LYPLA2 MOGAT2 PCTP PCYT1A PCYT1B PEBP1 PEBP4 PEMT PITPNA PITPNB PITPNM1 PITPNM2 PITPNM3 PLA2G10 PLA2G12A PLA2G12B PLA2G15 PLA2G1B PLA2G2A PLA2G2C PLA2G2D PLA2G2E PLA2G2F
PLA2G3 PLA2G4A PLA2G4B PLA2G4C PLA2G4D PLA2G4E PLA2G4F PLA2G5 PLA2G6 PLB1 PLCD3 PLD1 PLD2 PLD3 PLD4 PLD6 PLSCR1 PLSCR2 PLSCR3 PLSCR4 PLSCR5 PLTP PNPLA6 PTDSS1 SCGB1A1
SGMS1 SGMS2
